# striated muscle tissue development

Organism: Bos taurus
Source: Gene Ontology annotations
Aspect: biological process
Evidence codes: IEA electronic annotation

The process whose specific outcome is the progression of a striated muscle over time, from its formation to the mature structure. Striated muscle contain fibers that are divided by transverse bands into striations, and cardiac and skeletal muscle are types of striated muscle. Skeletal muscle myoblasts fuse to form myotubes and eventually multinucleated muscle fibers. The fusion of cardiac cells is very rare and can only form binucleate cells.

Genes annotated directly (1):
- POPDC1 (popeye domain cAMP effector 1): involved in, IEA

Further genes annotated to more specific terms (96):
- A0A3Q1NI96
- ACTA1 (actin alpha 1, skeletal muscle)
- ACTA2 (actin alpha 2, smooth muscle)
- ACTN1 (actinin alpha 1)
- ACTN2 (actinin alpha 2)
- ADPRHL1 (ADP-ribosylhydrolase like 1)
- ALPK2 (alpha kinase 2)
- ALPK3 (alpha kinase 3)
- ANKRD1 (ankyrin repeat domain 1)
- ASB2 (ankyrin repeat and SOCS box containing 2)
- BBS5 (Bardet-Biedl syndrome 5)
- BMP10 (bone morphogenetic protein 10)
- BMP4 (bone morphogenetic protein 4)
- BMP7 (bone morphogenetic protein 7)
- CAV2 (caveolin 2)
- CBY1 (chibby 1, beta catenin antagonist)
- CCNT2 (cyclin T2)
- CFLAR (CASP8 and FADD like apoptosis regulator)
- CHRND (cholinergic receptor nicotinic delta subunit)
- CNTNAP1 (contactin associated protein 1)
- COL6A1 (collagen type VI alpha 1 chain)
- CSRP3 (cysteine and glycine rich protein 3)
- CXADR (CXADR Ig-like cell adhesion molecule)
- DIPK2A (divergent protein kinase domain 2A)
- DLL1 (delta like canonical Notch ligand 1)
- DSP (desmoplakin)
- EDNRA (endothelin receptor type A)
- ENG (endoglin)
- FKBP1A (FKBP prolyl isomerase 1A)
- FOXH1 (forkhead box H1)
- FOXL2 (forkhead box L2)
- FOXP2 (forkhead box P2)
- GATA5 (GATA binding protein 5)
- GATA6 (GATA binding protein 6)
- GREM1 (gremlin 1, DAN family BMP antagonist)
- HAND1 (heart and neural crest derivatives expressed 1)
- IRX3 (iroquois homeobox 3)
- KDM6B (lysine demethylase 6B)
- KLHL40 (kelch like family member 40)
- LEMD2 (LEM domain nuclear envelope protein 2)
- LOC536229 (paired box protein Pax-7)
- LRP2 (LDL receptor related protein 2)
- LRRC10 (leucine rich repeat containing 10)
- MAML1 (mastermind like transcriptional coactivator 1)
- MED1 (mediator complex subunit 1)
- MEF2C (myocyte enhancer factor 2C)
- MEGF10 (multiple EGF like domains 10)
- MESP1 (mesoderm posterior bHLH transcription factor 1)
- MSC (musculin)
- MSTN (myostatin)
- MYF5 (myogenic factor 5)
- MYF6 (myogenic factor 6)
- MYH11 (myosin heavy chain 11)
- MYH14 (myosin heavy chain 14)
- MYH7 (myosin heavy chain 7)
- MYL11 (myosin light chain 11)
- MYL2 (myosin light chain 2)
- MYL7 (myosin light chain 7)
- MYLK2 (myosin light chain kinase 2)
- MYOCD (myocardin)
- MYOD1 (myogenic differentiation 1)
- MYOG (myogenin)
- MYOZ1 (myozenin 1)
- MYOZ2 (myozenin 2)
- NEBL (nebulette)
- NKX2-6 (NK2 homeobox 6)
- NOG (noggin)
- NOTCH1 (notch receptor 1)
- NPHS1 (NPHS1 adhesion molecule, nephrin)
- PDGFRB (platelet derived growth factor receptor beta)
- POU4F1 (POU class 4 homeobox 1)
- PPP3CA (protein phosphatase 3 catalytic subunit alpha)
- PPP3CB (protein phosphatase 3 catalytic subunit beta)
- PRICKLE1 (prickle planar cell polarity protein 1)
- PROX1 (prospero homeobox 1)
- RTL1 (retrotransposon Gag like 1)
- RYR1 (ryanodine receptor 1)
- S1PR1 (sphingosine-1-phosphate receptor 1)
- SEMA3C (semaphorin 3C)
- SGCD (sarcoglycan delta)
- SGCG (sarcoglycan gamma)
- SHOX2 (SHOX homeobox 2)
- SIK1 (salt inducible kinase 1)
- SIX1 (SIX homeobox 1)
- SIX4 (SIX homeobox 4)
- SMAD7 (SMAD family member 7)
- TBX20 (T-box transcription factor 20)
- TCAP (titin-cap)
- TCF21 (transcription factor 21)
- TGFB1 (transforming growth factor beta 1)
- TGFB2 (transforming growth factor beta 2)
- TNNI3 (troponin I3, cardiac type)
- VPS54 (VPS54 subunit of GARP complex)
- VRK3 (VRK serine/threonine kinase 3)
- ZBTB18 (zinc finger and BTB domain containing 18)
- ZFPM2 (zinc finger protein, FOG family member 2)

Identifier: GO:0014706
Parent terms: is a muscle tissue development
Child terms with annotated genes: pulmonary myocardium development (1); skeletal muscle tissue development (40); cardiac muscle tissue development (57)
